TUBB2A (Homo sapiens): relations recorded in curated interaction databases

TUBB2A interacts with AAR2 (BioGRID) [PMID 28515276, 33961781]; AARSD1 (IntAct) [PMID 25036637]; ACD (IntAct/BioGRID) [PMID 21044950]; ADAR (IntAct) [PMID 22810585]; ADRB2 (BioGRID) [PMID 23798571]; AGO3 (IntAct/BioGRID) [PMID 19167051]; AGR2 (BioGRID) [PMID 30575818]; AHSA1 (BioGRID) [PMID 26693507]; AIMP2 (BioGRID) [PMID 35546148]; ALKBH3 (BioGRID) [PMID 25944111]; AP2M1 (BioGRID) [PMID 19380743]; ARL15 (IntAct/BioGRID) [PMID 16169070]; ARL2 (IntAct/BioGRID) [PMID 26186194, 28514442, 33961781]; ARMC5 (BioGRID) [PMID 35687106]; ARNT (BioGRID) [PMID 20006590]; ARRB1 (IntAct/BioGRID) [PMID 17620599]; ARRB2 (IntAct/BioGRID) [PMID 17620599]; ASB4 (BioGRID) [PMID 24337577]; ATOH1 (BioGRID) [PMID 27542412]; AURKB (BioGRID) [PMID 33961781]; BAG1 (BioGRID) [PMID 34428256]; BAGE2 (BioGRID) [PMID 33961781]; BAP1 (BioGRID) [PMID 35446349]; BCL2L14 (IntAct/BioGRID) [PMID 30833792]; BECN1 (IntAct) [PMID 32814053].
TUBB2A interacts with BRD7 (BioGRID) [PMID 30940648]; BSG (BioGRID) [PMID 33961781]; BTF3 (BioGRID) [PMID 33644029]; C11orf52 (BioGRID) [PMID 34079125]; C7orf25 (IntAct) [PMID 16169070]; CAD (BioGRID) [PMID 22939629]; CAPN2 (BioGRID) [PMID 22863883]; CAPS (BioGRID) [PMID 33961781]; CAPSL (BioGRID) [PMID 33961781]; CASP6 (IntAct) [PMID 32814053]; CBL (BioGRID) [PMID 36470425]; CCDC8 (BioGRID) [PMID 31343991]; CCT2 (IntAct/BioGRID) [PMID 26186194, 28514442, 33961781]; CCT6A (IntAct/BioGRID) [PMID 28514442, 33961781]; CCT6B (IntAct/BioGRID) [PMID 26186194, 28514442, 33961781]; CCT7 (BioGRID) [PMID 33961781]; CD177 (IntAct) [PMID 21193407]; CD81 (BioGRID) [PMID 23463506]; CDC20 (BioGRID) [PMID 23443559]; CDC42EP1 (BioGRID) [PMID 33961781]; CDK2 (BioGRID) [PMID 21319273]; CDK5RAP1 (BioGRID) [PMID 33961781]; CEP76 (BioGRID) [PMID 23443559]; CFTR (IntAct) [PMID 31324722, 36012204]; CHGB (IntAct/BioGRID) [PMID 16169070].
TUBB2A interacts with CIAO2B (BioGRID) [PMID 23891004]; CLP1 (BioGRID) [PMID 33961781]; CNP (BioGRID) [PMID 33961781]; COIL (BioGRID) [PMID 34079125]; CRK (BioGRID) [PMID 19380743]; CTBP1 (IntAct) [PMID 31041561]; CUL2 (IntAct/BioGRID) [PMID 21145461]; CUL3 (IntAct/BioGRID) [PMID 21145461]; DAB1 (BioGRID) [PMID 24599114]; DCLRE1B (BioGRID) [PMID 19411856]; DDRGK1 (BioGRID) [PMID 32807901]; DISC1 (IntAct/BioGRID) [PMID 17043677, 31413325]; DLEU1 (IntAct) [PMID 16169070]; DLGAP5 (BioGRID) [PMID 33961781]; DLST (IntAct) [PMID 16169070]; DNAJA2 (BioGRID) [PMID 33961781]; DUX4 (IntAct/BioGRID) [PMID 26816005]; EEF1AKMT3 (BioGRID) [PMID 23349634]; EGFR (IntAct/BioGRID) [PMID 23956138, 35384245]; EGLN3 (BioGRID) [PMID 26972000]; EIF6 (BioGRID) [PMID 34079125]; ELK1 (IntAct/BioGRID) [PMID 31980649]; EMD (BioGRID) [PMID 23443559]; EML1 (IntAct/BioGRID) [PMID 26186194, 28514442, 33961781]; EML2 (IntAct/BioGRID) [PMID 26186194, 28514442, 33961781].
TUBB2A interacts with EML3 (BioGRID) [PMID 33961781]; EML4 (IntAct/BioGRID) [PMID 26186194, 28514442, 33961781]; EPB41L4A (BioGRID) [PMID 34079125]; ESR2 (IntAct/BioGRID) [PMID 21951318]; ETFBKMT (BioGRID) [PMID 23349634]; EZH2 (BioGRID) [PMID 36517590]; FAF1 (BioGRID) [PMID 28443643]; FAM174A (BioGRID) [PMID 33961781]; FAM86B2 (BioGRID) [PMID 23349634]; FAS (IntAct/BioGRID) [PMID 26186194, 28514442, 33961781]; FBXO25 (BioGRID) [PMID 20473970]; FBXO32 (BioGRID) [PMID 33462405]; FBXO7 (BioGRID) [PMID 27503909]; FBXW7 (BioGRID) [PMID 29346117]; FGD5 (BioGRID) [PMID 33762435]; FLOT1 (BioGRID) [PMID 34079125]; FLT4 (IntAct/BioGRID) [PMID 35384245]; FOXO1 (BioGRID) [PMID 36964488]; FZR1 (BioGRID) [PMID 33306668]; GABARAP (IntAct) [PMID 20562859]; GBA1 (BioGRID) [PMID 34644545]; GBF1 (BioGRID) [PMID 33961781]; GFER (IntAct/BioGRID) [PMID 26186194, 28514442, 33961781]; GLMP (IntAct/BioGRID) [PMID 28514442, 33961781]; H4C1 (BioGRID) [PMID 30804502].
TUBB2A interacts with H4C11 (BioGRID) [PMID 30804502]; H4C12 (BioGRID) [PMID 30804502]; H4C13 (BioGRID) [PMID 30804502]; H4C14 (BioGRID) [PMID 30804502]; H4C15 (BioGRID) [PMID 30804502]; H4C16 (BioGRID) [PMID 30804502]; H4C2 (BioGRID) [PMID 30804502]; H4C3 (BioGRID) [PMID 30804502]; H4C4 (BioGRID) [PMID 30804502]; H4C5 (BioGRID) [PMID 30804502]; H4C6 (BioGRID) [PMID 30804502]; H4C8 (BioGRID) [PMID 30804502]; H4C9 (BioGRID) [PMID 30804502]; HCST (BioGRID) [PMID 33961781]; HDAC4 (BioGRID) [PMID 27684187]; HDAC6 (BioGRID) [PMID 12024216, 19805354, 35676659]; HEXIM1 (BioGRID) [PMID 29845934]; HEY1 (BioGRID) [PMID 27129302]; HGS (BioGRID) [PMID 19019082]; HK1 (BioGRID) [PMID 22863883]; HMMR (BioGRID) [PMID 10547355]; HSPA8 (BioGRID) [PMID 25864199, 27684187]; HTRA1 (IntAct) [PMID 21622153]; HUWE1 (BioGRID) [PMID 25147182]; IGF2BP3 (BioGRID) [PMID 35031058].
TUBB2A interacts with IL12RB1 (BioGRID) [PMID 33961781]; ILK (IntAct/BioGRID) [PMID 25852190]; IQCB1 (IntAct/BioGRID) [PMID 21565611]; IRF7 (IntAct/BioGRID) [PMID 30833792]; ITGA4 (BioGRID) [PMID 22623428]; JUN (IntAct) [PMID 25609649, 32814053]; KATNA1 (IntAct) [PMID 26929214]; KATNAL1 (IntAct) [PMID 26929214]; KATNAL2 (IntAct) [PMID 26929214]; KATNB1 (IntAct) [PMID 26929214]; KATNBL1 (IntAct) [PMID 26929214]; KBTBD4 (BioGRID) [PMID 35379950]; KCND3 (BioGRID) [PMID 17725712]; KCTD9 (BioGRID) [PMID 36055981]; KLK5 (BioGRID) [PMID 33961781]; KRT8 (BioGRID) [PMID 34079125]; LAMA4 (IntAct/BioGRID) [PMID 16169070]; LAMP3 (IntAct/BioGRID) [PMID 28514442]; LAMTOR1 (BioGRID) [PMID 34079125]; LARP7 (BioGRID) [PMID 29845934]; LATS2 (BioGRID) [PMID 24255178]; LIN28A (IntAct) [PMID 34816099]; LINC01554 (BioGRID) [PMID 30809309]; LMBR1L (BioGRID) [PMID 31073040]; LRP1 (IntAct/BioGRID) [PMID 28514442, 33961781].
TUBB2A interacts with LRRK2 (IntAct) [PMID 24275654, 31046837]; LY86 (BioGRID) [PMID 33961781]; MADD (BioGRID) [PMID 33961781]; MAP1LC3A (IntAct) [PMID 20562859]; MAP1LC3B (IntAct) [PMID 20562859]; MAP2K3 (IntAct/BioGRID) [PMID 31980649]; MAPK6 (BioGRID) [PMID 26972000]; MAPK7 (IntAct/BioGRID) [PMID 31980649]; MAPT (IntAct/BioGRID) [PMID 35063084, 36634849]; MCM2 (BioGRID) [PMID 25963833]; MCM5 (BioGRID) [PMID 25963833]; MDM2 (BioGRID) [PMID 17373842]; MEPCE (BioGRID) [PMID 29845934]; METTL21C (BioGRID) [PMID 23349634]; METTL22 (BioGRID) [PMID 23349634]; METTL23 (BioGRID) [PMID 23349634]; METTL3 (IntAct/BioGRID) [PMID 29507755]; MFAP5 (BioGRID) [PMID 33961781]; MICB (BioGRID) [PMID 33961781]; MICOS13 (BioGRID) [PMID 33961781]; MOB3C (BioGRID) [PMID 37536630]; MORF4L1 (BioGRID) [PMID 17573780]; MORF4L2 (BioGRID) [PMID 17573780]; MOSPD2 (IntAct) [PMID 29858488]; MRGBP (BioGRID) [PMID 17573780].
TUBB2A interacts with MYCN (BioGRID) [PMID 35013218]; MYO10 (BioGRID) [PMID 36861887]; NBEAL2 (IntAct) [PMID 29187380]; NEK4 (IntAct/BioGRID) [PMID 25798074]; NFKB1 (IntAct) [PMID 25609649]; NFXL1 (BioGRID) [PMID 33961781]; NME3 (BioGRID) [PMID 33961781]; NSFL1C (BioGRID) [PMID 22863883]; NUDCD2 (BioGRID) [PMID 32665550]; NUP155 (BioGRID) [PMID 34079125]; OBSL1 (BioGRID) [PMID 31343991]; OGT (BioGRID) [PMID 32994395]; PAFAH1B3 (IntAct/BioGRID) [PMID 16169070]; PAPSS2 (BioGRID) [PMID 22863883]; PCBP1 (BioGRID) [PMID 22863883]; PDHA1 (BioGRID) [PMID 34079125]; PEX14 (IntAct/BioGRID) [PMID 21525035]; PFKM (BioGRID) [PMID 22863883]; PHB1 (BioGRID) [PMID 27025967]; PISD (BioGRID) [PMID 33961781]; PLAA (BioGRID) [PMID 22863883]; PLEKHA4 (BioGRID) [PMID 31091453]; PNKD (BioGRID) [PMID 33961781]; POT1 (IntAct/BioGRID) [PMID 21044950]; PPEF1 (IntAct/BioGRID) [PMID 28330616].
TUBB2A interacts with PPM1D (IntAct/BioGRID) [PMID 28330616]; PPT1 (BioGRID) [PMID 26217791]; PRKAB2 (IntAct) [PMID 24625528]; PRKCI (IntAct/BioGRID) [PMID 31980649]; PRKN (BioGRID) [PMID 35256949, 35509820]; PRR14L (BioGRID) [PMID 33961781]; PSMA3 (BioGRID) [PMID 22079093]; PSMD11 (IntAct/BioGRID) [PMID 16169070]; PSMD14 (BioGRID) [PMID 35530310]; PSME1 (IntAct) [PMID 16169070]; PTEN (BioGRID) [PMID 21532586]; PTGES3L-AARSD1 (IntAct) [PMID 25036637]; PTPN18 (IntAct/BioGRID) [PMID 27880917]; PTPRS (IntAct/BioGRID) [PMID 16169070]; QARS1 (BioGRID) [PMID 22863883]; RAB2A (BioGRID) [PMID 34079125]; RABAC1 (IntAct/BioGRID) [PMID 16169070]; RAD51C (BioGRID) [PMID 33961781]; RBM39 (BioGRID) [PMID 28302793]; RCHY1 (BioGRID) [PMID 34091597]; RECQL4 (BioGRID) [PMID 29229926]; RHOD (BioGRID) [PMID 31871319]; RHOF (BioGRID) [PMID 31871319]; RHOG (IntAct) [PMID 33513601]; RHOJ (BioGRID) [PMID 31871319].
TUBB2A interacts with RHOU (BioGRID) [PMID 31871319]; RIC8A (IntAct/BioGRID) [PMID 16169070]; RIN3 (IntAct/BioGRID) [PMID 32552912]; RIPK4 (IntAct/BioGRID) [PMID 26972000]; RMC1 (IntAct/BioGRID) [PMID 33144569]; RNF2 (BioGRID) [PMID 24457600]; RNF43 (BioGRID) [PMID 35676246]; RNLS (IntAct) [PMID 30456273]; RPA2 (IntAct/BioGRID) [PMID 16169070]; RPL23 (BioGRID) [PMID 33961781]; RPLP1 (IntAct/BioGRID) [PMID 16169070]; RPN2 (BioGRID) [PMID 36168628]; RSPH1 (IntAct) [PMID 35914814]; RUNX1 (BioGRID) [PMID 28533407]; RUVBL1 (BioGRID) [PMID 33961781]; RYBP (IntAct) [PMID 34316702]; SAT1 (IntAct/BioGRID) [PMID 16169070]; SDC3 (BioGRID) [PMID 9553134]; SERPINB9 (IntAct/BioGRID) [PMID 16169070]; SIRT6 (BioGRID) [PMID 24169447]; SKI (BioGRID) [PMID 25670202]; SLC15A3 (IntAct/BioGRID) [PMID 30833792]; SLC16A11 (IntAct) [PMID 28666119]; SLC2A4 (BioGRID) [PMID 33961781]; SNAI1 (BioGRID) [PMID 29331416].
TUBB2A interacts with SNCA (BioGRID) [PMID 36634849]; SOX2 (IntAct/BioGRID) [PMID 23667531]; SPRTN (BioGRID) [PMID 33567341]; SQSTM1 (BioGRID) [PMID 30581152]; SSR2 (BioGRID) [PMID 33961781]; SSX2IP (IntAct/BioGRID) [PMID 26638075]; STXBP1 (BioGRID) [PMID 12963086]; SYP (IntAct) [PMID 32814053]; TBCD (IntAct/BioGRID) [PMID 26186194, 28514442, 33961781]; TCP11L1 (BioGRID) [PMID 33961781]; TERF1 (IntAct/BioGRID) [PMID 21044950]; TES (BioGRID) [PMID 28378594]; TFAP2A (IntAct) [PMID 24835590]; TFCP2 (BioGRID) [PMID 31501420]; TINF2 (IntAct) [PMID 21044950]; TK1 (IntAct/BioGRID) [PMID 16169070, 21900206]; TMOD1 (BioGRID) [PMID 34079125]; TMPRSS5 (BioGRID) [PMID 33961781]; TNIK (BioGRID) [PMID 17043677]; TOR1AIP1 (BioGRID) [PMID 33961781]; TP53 (IntAct/BioGRID) [PMID 22653443, 23443559, 25144556, 31152661]; TPSB2 (IntAct/BioGRID) [PMID 28514442, 33961781]; TPT1 (IntAct/BioGRID) [PMID 15870695, 27607350]; TRAF3IP1 (IntAct/BioGRID) [PMID 20391533]; TRIM14 (BioGRID) [PMID 29053956].
TUBB2A interacts with TRIM23 (BioGRID) [PMID 35844135]; TRIM25 (BioGRID) [PMID 29117863]; TRIM31 (BioGRID) [PMID 34650049]; TRIM67 (BioGRID) [PMID 36215168]; TRMT1 (BioGRID) [PMID 33961781]; TRMT2A (BioGRID) [PMID 33961781]; TTC5 (IntAct/BioGRID) [PMID 26186194, 28514442, 33961781]; TUBA1A (IntAct/BioGRID) [PMID 22939629, 29568061, 33961781]; TUBA1B (BioGRID) [PMID 22939629, 35271311]; TUBA1C (BioGRID) [PMID 22863883]; TUBA4A (BioGRID) [PMID 22863883, 22939629, 26344197]; TUBB (IntAct/BioGRID) [PMID 22863883, 22939629, 28514442, 33961781]; TUBB1 (BioGRID) [PMID 33961781]; TUBB2B (BioGRID) [PMID 33961781]; TUBB3 (IntAct/BioGRID) [PMID 28514442, 33961781]; TUBB4A (BioGRID) [PMID 33961781]; TUBB4B (BioGRID) [PMID 22863883, 22939629, 33961781]; TUBB6 (BioGRID) [PMID 33961781]; TUBB7P (BioGRID) [PMID 26186194, 28514442, 33961781]; TUBB8 (BioGRID) [PMID 22863883, 33961781]; TUBGCP2 (BioGRID) [PMID 23443559]; TUBGCP4 (BioGRID) [PMID 23443559]; TUFM (BioGRID) [PMID 22863883]; TWF2 (BioGRID) [PMID 22863883]; TXNDC9 (BioGRID) [PMID 26186194].
TUBB2A interacts with UBE2O (BioGRID) [PMID 36273042]; UBXN1 (BioGRID) [PMID 22863883]; UNC93B1 (IntAct/BioGRID) [PMID 30833792]; UPF2 (BioGRID) [PMID 15231747]; USP14 (BioGRID) [PMID 30425250]; VAPA (BioGRID) [PMID 34079125]; VCP (BioGRID) [PMID 35562734]; VCPKMT (BioGRID) [PMID 23349634]; VDAC1 (BioGRID) [PMID 31536960]; WDR76 (BioGRID) [PMID 31353912]; WDR77 (BioGRID) [PMID 28977470]; YAP1 (BioGRID) [PMID 31501420]; YWHAE (BioGRID) [PMID 22863883]; YWHAQ (BioGRID) [PMID 20618440]; YWHAZ (IntAct) [PMID 20618440]; ZC2HC1B (BioGRID) [PMID 33961781]; ZMYM4 (BioGRID) [PMID 33961781]; ZNF146 (BioGRID) [PMID 26186194]; ZNF488 (IntAct) [PMID 32814053]; ZNF746 (BioGRID) [PMID 25315684]; ZRANB1 (BioGRID) [PMID 35944360]; ZUP1 (BioGRID) [PMID 29563501].